THAP2 (THAP domain containing 2)
Homo sapiens, ChEA3 tissue library, lung

Content: genes co-expressed with the factor in samples of this tissue

Co-expressed genes (300):
ADRA2B, NLRP3, IL1B, ACOD1, OR2B11, ASTL, RBKS, CD83, TRAF1, CFP, CCL3L3, CD300E, CD300LB, NFKBID, EREG, NONOP2, BCL2A1, AC013444.1, EGR4, CLEC10A, TNF, C19orf38, CLEC5A, NFKB1, RP11-12A2.1,
ADGRE2, KRT8P42, IL1RN, AC008984.7, FCN1, SERPINB9, MAP3K8, GPR84, TMEM88, IL10, KIRREL2, IMPDH1P10, MEFV, FCGR1CP, NR4A3, RP11-153M7.1, IRAK2, KDM6B, LIPN, GPR183, GSTO3P, LILRB2, SLC2A3, NOD2, SELENOK,
TASL, PPP1R15B, CD1D, CYB5D1, LILRA1, RELT, RBMS1P1, NFKBIE, C5AR1, FRMD7, OR5B21, RABGEF1, SRGN, WAS, NFKB2, PLAUR, CXCL8, PLEK, NLRP12, CSRNP1, AQP9, CCRL2, IL2RA, CXCL3, CLEC4F,
RP11-779O18.2, SAMSN1, MXD1, CLEC4D, RHBDF2, ITGAM, EHD1, RNF19B, CTD-3214H19.4, EIF4A1P4, TEX14, PPP1R15A, CD1B, PDE4B, RP11-36C20.1, RPL23AP93, CD1C, ZC3H12A, ITGAX, CLEC4A, PNRC1, AC015688.3, CREM, NINJ1, GNA15,
CCL3, IL1A, NAP1L4P1, HRH2, CLEC4E, YBX2P1, TNFAIP3, LGALS2, RUFY4, SLC25A47, ATP8B4, WTAP, NFKBIA, INSIG1, FES, NFKBIZ, ANKRD37, HILPDA, TMEM120A, XCL1, ARL5B, NFAM1, NR4A2, TULP2, DUSP2,
PYGM, STARD6, RNASE6, PLK3, OSER1, AC010287.1, CARD9, CSF2, IL23R, LCP2, PPIF, TRBJ2-7, ERN1, MTFP1, RCBTB2P1, SNAI1, RP11-177B4.1, ID2, AC090154.1, AIF1, GCH1, MTCYBP23, PNPLA8, C17orf107, IER5,
PIM3, SLC9A7P1, RASGRP4, RP11-12M9.3, OR9A4, IL20, MAFB, LST1, CD1E, CYSLTR2, FCAR, FNBP1, AC004824.1, AC004824.2, CACNA2D4, NFIL3, RP11-154D3.1, CSF1R, RP11-452G18.2, IL4I1, AMPD2, RP11-925D8.3, MS4A14, TMEM52B, RP4-655L22.4,
NDEL1, KCNN2, DCANP1, FMNL1, RP11-1K3.1, LILRB3, NCR3LG1, VSTM1, PDE4A, MTND5P32, CDH12, AC008746.10, TNFRSF18, HLA-W, RP11-534L20.4, FCGR2C, CD300A, ADGRE3, MYBPC3, FCGR1BP, XXBAC-BCX105G6.12, ICAM4, NCF1B, XCL2, NAAA,
RP11-456P18.2, RPS10P16, WNT10A, TRPM2, HSH2D, BCAS2, MPEG1, PRMT9, CTB-33G10.1, RP3-342P20.2, GAPT, GLT1D1, AREG, RPS2P48, CYRIA, GPR132, RPL21P122, IGFLR1, C5orf58, FAM178B, PUS10, RP11-164N20.2, NAMPTP1, ACSL1, CTD-2370N5.3,
ITPRIP, STX11, CTD-3187F8.6, WNT9B, LRMDA, FPR1, TAMALIN, CIROZ, TRGVB, HK3, SERTAD1, BIRC3, LILRB1, RP11-559N14.6, RP11-183G22.1, MTND6P9, MS4A6A, PRR5, HSPA7, SLC43A2, DNAJB9, RP11-848G14.5, EMILIN2, AL365202.1, CTD-2396E7.7,
TMIGD2, OLR1, KLRB1, RP11-561B11.1, NCF1C, POU2F2, IRF8, JMY, ABC13-48559800H2.2, NRROS, OSM, JMJD6, AL133244.1, TXNP2, CD14, LAT2, CD7, TNFSF14, TNFAIP8, B3GALT1, TNFRSF1B, CHMP1B, CLUL1, RPS3AP49, CLEC7A,
BTG1, RP11-760D2.13, TRBJ2-3, FYRD1, BCRP8, TREML4, RP11-478C6.2, CCDC159, ZNF707, SELL, ADAM8, HNRNPA1P8, CTD-2006C1.13, RP11-23A22.1, RP11-427G18.1, EIF4A3P1, LLNLR-271C9.1, ATG3P1, CNN2P11, RIGI, ZNF736P11Y, RP11-359P18.7, RPS24P18, TNFRSF4, SLC2A14
